Set: downregulated of mta-3 in er-negative breast tumors
Species: Homo sapiens
Database: Harmonizome dataset Biocarta Pathways
Link: http://cgap.nci.nih.gov/Pathways/BioCarta/h_mta3Pathway
Set type: pathway
Association: protein-pathway associations from curated pathways
Measurement: association by literature curation

Genes (20):
PDZK1, SNAI3, SNAI2, TUBA8, GAPDH, TUBA1A, HSPB1, TUBA1C, GREB1, TUBA4B, ALDOA, CTSD, ESR1, SNAI1, CDH1, MTA3, HDAC1, TUBA3C, TUBA4A, MBD3
